transferase activity, transferring alkyl or aryl (other than methyl) groups
Candidozyma auris, Gene Ontology annotations

Catalysis of the transfer of an alkyl or aryl (but not methyl) group from one compound (donor) to another (acceptor).

Identifier: GO:0016765
Synonyms: transferase activity, transferring alkyl or aryl groups, other than methyl groups
Parent terms: is a transferase activity
Child terms with annotated genes: 3-deoxy-7-phosphoheptulonate synthase activity (2); 3-phosphoshikimate 1-carboxyvinyltransferase activity (1); cysteine synthase activity (1); dihydropteroate synthase activity (1); glutathione transferase activity (2); hydroxymethylbilane synthase activity (1); methionine adenosyltransferase activity (1); prenyltransferase activity (14); riboflavin synthase activity (2); thiamine-phosphate diphosphorylase activity (1); 2-(3-amino-3-carboxypropyl)histidine synthase activity (2)
Aspect: molecular function
Evidence codes: IEA electronic annotation

Genes annotated directly: enables, IEA (14):
- B9J08_002043
- B9J08_002275
- B9J08_004122
- CJI97_003587
- B9J08_005248
- B9J08_004587
- B9J08_003125
- B9J08_003932
- CJI97_002234
- CJI97_005330
- B9J08_003514
- B9J08_004706
- CJI97_004090
- CJI97_001818

Further genes annotated to more specific terms (23):
- B9J08_000306
- B9J08_000696
- B9J08_001170
- B9J08_001668
- B9J08_001965
- B9J08_001994
- B9J08_002001
- B9J08_003177
- B9J08_003525
- B9J08_004158
- B9J08_005428
- B9J08_005531
- CJI97_001126
- CJI97_001137
- CJI97_001274
- CJI97_001401
- CJI97_001597
- CJI97_002185
- CJI97_003812
- CJI97_003954
- CJI97_004185
- CJI97_004745
- CJI97_005612
